# HEYL (hes related family bHLH transcription factor with YRPW motif like)

Organism: Homo sapiens
Source: ChEA3 tissue library, skin
Content: genes co-expressed with the factor in samples of this tissue

Co-expressed genes (300):
CHRDL2, OLFM2, BGN, GFRA3, PCDH12, HSPA12B, TGFB3, VCAN, SMOC2, DES, FMOD, ITGA7, COL15A1, AOC3, TSPAN18, PLVAP, DTX1, OLFML2B, BCL6B, TNS1, C11orf96, FZD1, ADAMTS10, AEBP1, COL5A3,
PLXNA4, FATE1, SFRP2, FXYD6, KIF12, ACTG2, COL14A1, RARA, ACTA2, CNN1, REM1, ENPEP, SDC2, SOBP, SYNPO, PCDHGB1, PTCH1, RERE, ADAMTS2, RP5-1052I5.2, GJA4, NOTCH3, RARRES2, FNDC1, IQSEC1,
PDGFRB, PPP1R1A, NCOR2, PALM2AKAP2, IQSEC3, CDH22, DACT1, CD93, UCP2, ZNF469, CREB5, SLCO2A1, PLXND1, HEPH, SERPING1, TPSAB1, MYH11, COL18A1, LMOD1, COXFA4L2, HUNK, CDR1, SPON1, PRIMA1, FOXS1,
EDNRA, VASH1, BACH2, MAOB, PLA2G2A, GLP1R, GLI2, ZNF853, SFRP4, SETBP1, ZMIZ1, ADRA2C, TYROBP, PCDHB12, CMKLR1, HSPG2, PALM, C1QC, FOLR2, MEDAG, MTRNR2L2, DVL3, LRRC32, FOXO6, PCARE,
TPSB2, SH3BP5, RAMP2, EMID1, WNK1, SH2D3C, ESAM, ROR2, CSF1R, TRARG1, NID1, ERG, CTSG, CLDN5, ADGRA2, AC073135.4, GUCY1A1, ABL1, NPR1, PKDCC, CRTC3, AC093084.1, PLEKHG4B, SH3PXD2B, FAT3,
GNAO1, APLNR, MEF2D, TPSD1, PLXDC1, FAM197Y8, LHX2, ADIPOQ, TSPAN7, COL5A1, ABI3BP, PPP1R14A, GATAD2B, MXRA5, ANGPTL2, ADGRL1, ZNF423, SLAMF8, VSIG4, ADCY5, TRABD2B, HTRA3, RNF183, CBFA2T3, SPON2,
SOX13, SRF, FRG2FP, CIDEC, PTK7, NFIX, HLA-DRB7, SKI, RP11-352B15.5, LMX1B, PRRX1, THRA, MEOX1, LGR5, SIK3, HGSNAT, ARHGEF25, KCNJ8, DCHS1, INHBB, SCAF4, ADAMTS7, ITGA11, COL6A1, PODN,
RASD1, TMEM179, ARHGAP35, PHLDB1, EDIL3, AIF1, ECM2, GUCY1A2, NRXN2, CHST1, CCDC80, GLI1, CTDSP2, LRIG3, C1QTNF5, COL4A2, SHANK3, RPL5P16, ACKR3, APOD, TP53I11, SMARCC1, ZNF362, SLC29A1, PPP1R12B,
HAPLN3, NTN1, SORBS1, NKD2, CCM2L, DAAM2, CNN2P3, SDK1, SFRP5, LGMN, GNAS, SLIT3, CASC3, GTF2I, CACNA2D2, LRP1, MGRN1, BNIP3P32, MLXIP, MTRNR2L1, EPB41L1, CD14, P2RX1, KCNA5, KCND3,
KCNH2, HNRNPUL1, CPXM1, MYCN, NFATC1, CCN4, DCAF5, MAP2K7, GGTLC4P, GPIHBP1, GABBR1, LDB1, KSR1, EP300, NEO1, ACKR1, CHD3, CHRDL1, ASPN, CADM3, KALRN, ITGA8, LGALS9DP, ADAMTS12, GLI3,
GASK1B, SOX17, CD34, EDAR, ELN, SOD3, CXXC5, PLIN1, AFF2, KCNQ4, GSE1, MTRNR2L6, MAML1, ZNF592, BEND5, AMER1, FMO2, RP11-638D14.1, CGNL1, CPZ, RIMBP2, ADAM12, COL3A1, PLEKHB1, FMNL3,
PTP4A3, TESK1, MRTFA, GEM, GPAM, FNBP1L, SRRM2, EIF4EBP2, THBS3, POSTN, WNK2, FILIP1L, PCP4, FHL5, TLE2, IDH2, HS6ST1, NTRK2, FBN3, SYNPO2, DYSF, UNK, MEGF8, FGD5, PCDHGB2
